Gene set: BT-474
Species: Homo sapiens
Database: Harmonizome dataset COSMIC Cell Line Gene Mutation Profiles
Set type: cell line
Association: gene-cell line associations by mutation of gene in cell line
Measurement: gene mutation by data aggregation

Genes (1215):
AARS1, AASS, AATF, ABCA1, ABCA10, ABCA12, ABCA2, ABCA4, ABCA5, ABCB10, ABCC5, ABCC8, ABHD16A, ABHD2, ABLIM3, ACACA, ACAD10, ACOD1, ACTB, ACTG2, ACVR2A, ACVR2B, ADAM20, ADAM23, ADAMTS15,
ADAMTSL2, ADAMTSL3, ADAP1, ADCY10, ADCY6, ADCYAP1R1, ADD1, ADGRD1, ADGRE5, ADGRF3, ADGRL1, ADORA3, ADPRHL1, ADRA1D, AFF3, AGBL1, AGER, AGO2, AHNAK, AHNAK2, AHSA2P, AKAP3, ALCAM, ALG10, ALMS1,
ANAPC1, ANGPT1, ANK2, ANK3, ANKRD1, ANKRD26, ANKRD34A, ANO3, ANXA1, ANXA4, AOX1, AP1G2, AP1M1, APEX2, APOA5, AQP8, ARFGEF2, ARFGEF3, ARG2, ARHGAP19, ARHGAP21, ARHGAP23, ARHGAP29, ARHGAP42, ARHGEF1,
ARHGEF12, ARHGEF15, ARHGEF17, ARHGEF26, ARHGEF40, ARL6IP4, ARMC3, ASIC3, ASTE1, ATAD2B, ATAD5, ATG16L2, ATG2A, ATG4C, ATM, ATP10D, ATP2A2, ATP2B1, ATP5F1C, ATP6V0A1, ATP7B, ATP8B2, AXDND1, AXIN1, BACH1,
BCL2L15, BCL7B, BCLAF1, BCOR, BDH2, BDKRB1, BFAR, BICD1, BLK, BLTP2, BLTP3A, BLTP3B, BMP2, BMP6, BOK, BPIFA1, BRCA2, BRD7, BRDT, BRIP1, BTG3, BTN1A1, BTN3A3, BTNL8, BUB1B,
C1S, C2CD3, C4BPA, CACNA1A, CACNA1G, CACNA2D3, CACNA2D4, CADPS2, CALN1, CAPN3, CARD11, CARMIL1, CARMIL2, CARMIL3, CASC3, CASKIN1, CASKIN2, CASP14, CASP2, CASS4, CATSPERG, CBX5, CBX8, CC2D1A, CCDC158,
CCDC180, CCDC33, CCDC60, CCDC87, CCDC88C, CCK, CCND1, CCNE2, CCNY, CCT4, CD248, CDC14A, CDC25B, CDC27, CDC50A, CDH2, CDH3, CDH6, CDH7, CDK11B, CDK5RAP2, CDKN2B, CELSR1, CELSR2, CENPB,
CENPE, CENPF, CENPT, CEP112, CEP170, CEP192, CEP68, CEP95, CERS2, CFAP44, CFAP70, CHAD, CHD5, CHIT1, CHL1, CHN2, CIC, CIRSR, CLEC4G, CLIC4, CLN8, CLTA, CLU, CLUL1, CMAHP,
CNGA1, CNKSR3, CNNM4, CNOT1, CNTLN, CNTN5, CNTNAP2, CNTNAP3, COG4, COG7, COG8, COL17A1, COL2A1, COL6A6, COL7A1, COL8A1, COL9A3, COMP, COPB1, CORO1A, CORO2B, CORO6, COX10, CPB1, CPD,
CPPED1, CPS1, CPSF1, CPSF3, CR1L, CRB1, CREB1, CREG2, CRYGN, CSE1L, CSMD1, CSMD3, CSNK1G3, CTC1, CTDSP2, CTNNA2, CTPS1, CTR9, CTU2, CUL9, CUX1, CUX2, CWF19L1, CYC1, CYFIP1,
CYP11B2, CYP3A5, CYP3A7, CYP7A1, DAG1, DAPK1, DARS2, DBN1, DCAF13, DCAF17, DCHS2, DCTN4, DDB1, DDRGK1, DDX1, DDX12P, DDX19A, DDX27, DDX31, DDX4, DDX51, DDX60L, DENND4A, DENND4C, DENND6A,
DIAPH2, DISC1, DKK1, DMD, DNAH10, DNAH11, DNAH12, DNAH14, DNAH17, DNAH2, DNAH5, DNAH7, DNAH8, DNAI1, DNAJC11, DNAJC16, DOCK4, DOCK6, DOCK7, DPEP3, DPM1, DPP10, DPP6, DPY19L1, DRC3,
DSC3, DSEL, DSG1, DSG3, DSG4, DSTYK, DUSP29, DYNC1H1, DYNLRB1, EBNA1BP2, EDA, EFR3B, EGFR, EID1, EIF1AD, EIF3H, EIF4A2, EIF4B, ELL, ELP2, EMILIN1, EMILIN3, ENGASE, ENO1, ENOX1,
ENPP3, ENTHD1, EP400, EPHA2, EPHA8, EPPK1, EPS15, ERCC6, ERF, ESRRG, ETFBKMT, ETHE1, ETV7, EXD3, EXOC1, EXOSC10, EYA1, FADS1, FAF2, FAM117B, FAM120C, FAM149B1, FANCA, FBLN2, FBXL5,
FBXL6, FBXL8, FBXO27, FBXO47, FCGR2B, FCHO2, FCRL5, FIG4, FKBP9, FLG, FLNC, FLT4, FMO2, FMO3, FMR1NB, FOLH1B, FOSB, FOXN3, FPGS, FREM3, FRMD3, FSCB, FUT9, FXR1, G2E3,
G3BP2, G6PD, GABBR1, GABRA6, GABRP, GABRR3, GAL3ST4, GALNT16, GAPDHS, GARIN4, GARNL3, GAS7, GDAP1L1, GDF6, GDPD5, GEM, GEMIN5, GEN1, GHR, GHRHR, GIMAP4, GIN1, GJA10, GJD2, GLE1,
GLIPR1L1, GLS2, GNA11, GNAI3, GNG8, GOLGA1, GOLGA6L2, GOLGB1, GPAA1, GPD1L, GPR12, GPR162, GPR26, GPR85, GRIA1, GSDMA, GSG1, GSK3A, GTF2H3, GUCY2D, GULP1, H2BC3, H3C2, H4C2, HABP4,
HACE1, HAUS4, HDAC10, HDAC7, HEATR6, HECTD3, HELQ, HERC2, HERC4, HES1, HK1, HMGXB3, HNF1A, HOXA13, HOXB1, HPCAL1, HPX, HSPA12A, HSPA4L, HSPD1, HSPG2, HTATSF1, HTT, HYCC1, HYDIN,
HYOU1, ICE1, IDE, IDO2, IFNA17, IFT70B, IGFBP6, IKZF3, IKZF4, IL17RC, IMPG1, INTS1, INTS2, INTS3, IPO13, IQSEC1, IRS1, IRX2, IRX6, ISYNA1, ITCH, ITGA10, ITGA11, ITGAD, ITGAV,
ITIH1, ITPR1, ITPR2, ITPR3, ITSN1, IZUMO3, JADE3, JAKMIP2, JKAMP, JMJD7-PLA2G4B, JMJD8, KALRN, KAT2A, KCNG1, KCNMA1, KCNQ5, KCNV2, KDELR2, KDM2A, KIAA1671, KIF13A, KIF21B, KIF24, KIF26A, KIF26B,
KIF27, KIF5B, KIF5C, KIR2DL4, KIR3DL1, KLHL1, KLHL24, KLHL26, KLHL29, KLHL40, KLHL41, KLK6, KMT2A, KMT2D, KNG1, KPRP, KRABD4, KRT28, KRT33A, KRT40, KRT74, KRTAP10-3, KRTAP10-8, KRTAP5-6, KY,
L1CAM, LAMB1, LAMC3, LAPTM4B, LAS1L, LATS1, LCE2C, LCT, LDHA, LDHAL6A, LDLR, LIG1, LILRB2, LINC02912, LMLN, LMOD3, LMX1A, LNPEP, LONRF2, LPA, LPXN, LRIG2, LRP2, LRP5, LRR1,
LRRC4, LRRC41, LRRC8A, LSP1, LTBP4, LY6G6E, LY75, LYRM2, LYST, LZTS2, MAD2L1, MAGED2, MAN2A2, MAP2, MAP3K11, MAP3K8, MAP4K1, MAP4K3, MAPK1, MAPK10, MAPK12, MAPK13, MARCKS, MAZ, MB21D2,
MBTPS1, MC3R, MDH1B, MED16, MEGF6, MEIG1, MERTK, METTL13, METTL16, METTL2A, METTL3, MFSD6, MGA, MGAM, MICALL2, MIIP, MINDY4, MINK1, MIOS, MKLN1, MKX, MMP12, MMP3, MMS22L, MNMIP1,
MORN1, MPEG1, MPND, MPRIP, MPZL1, MR1, MROH2B, MRRF, MTA1, MTA2, MTCL2, MUC12, MUC16, MUC17, MUC20, MUC4, MYBL2, MYBPC2, MYH13, MYH15, MYH4, MYH7B, MYH8, MYL11, MYO15A,
MYO18A, MYO18B, MYO1D, MYOM1, MYORG, N4BP2, NALCN, NAV3, NBAS, NBEAL1, NCAPD2, NCAPD3, NCOR1, NDUFB7, NEB, NEBL, NEDD1, NEU2, NFATC2, NFIX, NFKB1, NIPBL, NIT2, NKD2, NLRC3,
NLRP12, NLRP8, NLRX1, NOG, NOL10, NOL6, NOM1, NOMO1, NOS1, NPHP4, NPL, NPSR1, NRDC, NRL, NRXN2, NSD1, NT5C1A, NUCKS1, NUMA1, NUMB, NUP155, NUP188, NUP54, OBSCN, OBSL1,
OFCC1, OGDHL, OPCML, OPTN, OR10G2, OR10G6, OR10X1, OR13A1, OR1E1, OR2A1, OR2D3, OR2G6, OR2L2, OR2L3, OR2T11, OR2T4, OR4C15, OR4C46, OR4F6, OR4K17, OR4N4, OR56A1, OR7A2P, OR7C2, OR8B8,
OSBPL1A, OSMR, OSTM1, OTC, OTUD6B, OTX2, OXR1, PABPC1, PABPC3, PABPN1, PACS2, PADI3, PAK4, PALM2AKAP2, PAPLN, PAQR3, PARN, PARP1, PARVB, PAX3, PBX2, PCBP2, PCDH12, PCDH15, PCDHA12,
PCDHA13, PCDHA8, PCDHA9, PCDHB13, PCDHB16, PCDHB5, PCDHB6, PCDHGA7, PCDHGB1, PCDHGB2, PCNX3, PDCD6, PDE4DIP, PDGFRL, PDZD7, PEG3, PELI3, PGAP3, PGLS, PGLYRP2, PHF1, PHF11, PHF20, PHF20L1, PHLPP1,
PIF1, PIGC, PIK3CA, PITPNM1, PITRM1, PKD1, PKD1L3, PKMYT1, PKN1, PLAAT3, PLAAT4, PLAG1, PLB1, PLCB1, PLCL1, PLCZ1, PLD1, PLEKHA5, PLEKHA6, PLIN4, PLK3, PLSCR2, PLXDC1, PMFBP1, PML,
PMS1, PNRC1, POLK, POLM, POLQ, POP1, PPARA, PPFIBP1, PPIA, PPP1R12B, PPP1R2, PPP2CB, PPP2R1A, PPP2R3A, PPP6R3, PRDM15, PRDM5, PRG4, PRICKLE2, PRLH, PRMT9, PROKR2, PRPF3, PRPF40B, PRR5L,
PRRC2B, PRRC2C, PRSS3, PRUNE2, PRX, PSG9, PSKH2, PSMA8, PSMD1, PTDSS2, PTH2R, PTK2B, PTPN21, PTPRK, PVRIG, PXN, PYCR1, PYGM, RAB11FIP1, RAB13, RAB22A, RAB3B, RAB3IL1, RAD21, RAD54B,
RAG1, RALGAPA2, RALGPS1, RAP1GDS1, RAPGEF4, RAPGEF5, RAPGEF6, RASEF, RASGRP2, RASL11B, RASSF3, RBBP8, RBL2, RBM23, RBM26, RBMX, RC3H2, RCCD1, RDH10, REC8, RECQL4, REEP6, RELCH, RFX6, RGL2,
RGL3, RGS20, RGS22, RGS7, RGS7BP, RHOA, RHOT2, RIN1, RIOK2, RIT1, RLIM, RMDN1, RMND5A, RNF10, RNF111, RNF13, RNF151, RNF20, RNF213, RNF216, RNF220, ROBO2, ROPN1, ROS1, RPRD2,
RPS6KA3, RPS6KA5, RPS6KB1, RRP7A, RSF1, RSPH10B2, RTEL1, RTTN, RUNX1T1, RUSC2, RXFP1, RYR1, RYR2, RYR3, S1PR2, SAAL1, SACK1E, SACK1H, SACM1L, SAE1, SAP30, SASH1, SAT1, SCN3B, SCRIB,
SDF4, SECTM1, SEL1L3, SELE, SELENBP1, SELENON, SEMA3E, SEMA5B, SEMG2, SENP2, SERPINA2, SERPINA4, SERPIND1, SETD1A, SF3A3, SF3B2, SFRP2, SGK3, SH2B1, SHOX2, SIDT1, SIGLEC10, SIGLEC12, SIGLEC14, SIPA1L2,
SIRT3, SIT1, SKIC3, SLC10A3, SLC17A4, SLC17A7, SLC1A3, SLC22A8, SLC22A9, SLC23A3, SLC25A25, SLC25A3, SLC25A38, SLC25A44, SLC26A10P, SLC26A8, SLC27A4, SLC2A1, SLC30A9, SLC35F1, SLC36A3, SLC37A4, SLC43A2, SLC44A2, SLC44A4,
SLC45A4, SLC4A4, SLC4A5, SLC5A9, SLC6A9, SLC7A7, SLC7A8, SLCO1B3, SLFN11, SLFN5, SLX4, SMARCAD1, SMARCB1, SMARCC1, SMG5, SORL1, SOWAHB, SOX21, SOX30, SOX4, SP140, SPEF1, SPEF2, SPEG, SPG11,
SPON2, SPRED2, SPRYD3, SPTAN1, SPTBN4, SRRM2, SRSF10, SRSF3, SS18, SSX1, SSX3, ST3GAL4, ST8SIA5, STAG1, STARD10, STAT3, STRBP, STT3A, SULF2, SUN3, SUPT16H, SVOPL, SYMPK, SYN3, SYNE1,
SYNGAP1, SYT12, SYTL3, TADA2A, TANC1, TAP1, TARBP1, TAS1R2, TAS2R38, TAS2R43, TAS2R46, TAS2R5, TATDN3, TBC1D1, TBC1D7, TBCCD1, TBCK, TCF20, TCF25, TCHH, TCP11, TDRD5, TEC, TENM2, TET1,
TET3, TEX10, TEX14, TEX15, TFIP11, TFRC, TGFBR2, TGFBRAP1, TGS1, THAP12, THAP4, THOC6, TINAGL1, TLE5, TLL2, TLR6, TM6SF1, TM7SF2, TM9SF1, TMC1, TMEFF2, TMEM106A, TMEM117, TMEM132A, TMEM151A,
TMEM209, TMEM38B, TMEM39A, TMEM45A, TMEM62, TMEM94, TMPO, TMPPE, TMUB1, TNFRSF10A, TNFRSF13B, TNFRSF8, TNK2, TNKS2, TNNI3K, TNNT1, TNS1, TNS4, TOP2A, TOR1AIP2, TP53, TPM3, TPST1, TRAF1, TRAF3IP2,
TRAF4, TRAPPC8, TRERF1, TRIM10, TRIM37, TRIM41, TRIM60, TRIM8, TRIML2, TRPC1, TRPC5, TRPV6, TSNARE1, TSNAXIP1, TSR1, TTC7A, TTLL6, TTN, TTYH3, TUBA3E, TUBD1, TULP3, TXLNG, U2AF2, U2SURP,
UBASH3B, UBFD1, UBN2, UBTD2, UGT1A4, UGT2B28, UNC5B, URB1, URB2, USP11, USP14, USP17L2, USP31, USP34, USP38, USP6, UVSSA, VAC14, VCAN, VCX3A, VIRMA, VMO1, VPS13B, VPS13D, VPS35,
VPS8, VWA3B, WASL, WDFY3, WDR17, WDR19, WDR35, WDR44, WDR87, WHRN, WNK1, WNK2, WNK4, WNT9A, WRN, WSCD1, WWOX, XIRP1, XPO6, XYLT2, YLPM1, ZBTB10, ZBTB5, ZBTB6, ZBTB8B,
ZC3H13, ZC3H15, ZC3H3, ZDHHC11, ZFHX4, ZFP14, ZFP57, ZFPL1, ZFYVE9, ZHX1, ZIC1, ZIM2, ZKSCAN2, ZKSCAN7, ZKSCAN8, ZMAT1, ZMPSTE24, ZMYM6, ZMYND11, ZNF135, ZNF233, ZNF234, ZNF250, ZNF304, ZNF354A,
ZNF385A, ZNF398, ZNF416, ZNF423, ZNF438, ZNF440, ZNF445, ZNF451, ZNF462, ZNF491, ZNF496, ZNF518B, ZNF532, ZNF536, ZNF554, ZNF571, ZNF594, ZNF605, ZNF654, ZNF664, ZNF667, ZNF708, ZNF736, ZNF738, ZNF746,
ZNF747, ZNF781, ZNF8, ZNF804A, ZNF81, ZNF829, ZNF844, ZNF845, ZNFX1, ZSCAN1, ZSCAN23, ZSWIM1, ZSWIM5, ZSWIM6, ZSWIM8
